Organism: Mus musculus
Source: Mouse Genome Informatics, Mammalian Phenotype annotations of single-gene genotypes

Genes whose perturbation gives this phenotype (1):
- Tecta (tectorin alpha): Tecta<tm2Gpr>/Tecta<+> PMID:15995703; Tecta<tm1.1Ogha>/Tecta<tm1.1Ogha> PMID:20142329; Tecta<tm1.1Ogha>/Tecta<+> PMID:20142329; 2 more

Phenotype: abnormal Kimura membrane morphology
any structural anomaly of the thickening of the lower surface of the tectorial membrane into which the hair bundles of the outer hair cells are imbedded
Identifier: MP:0014088
Parent terms: is a abnormal tectorial membrane morphology
